Organism: Homo sapiens
Source: Probes & Drugs

Targets (4):
- KDM4C (lysine demethylase 4C): cellular pActivity 5.39
- KDM5A (lysine demethylase 5A): biochemical pActivity 5.62; cellular pActivity 6.24
- KDM5B (lysine demethylase 5B): biochemical pActivity 7.24; cellular pActivity 7.25
- KDM5C (lysine demethylase 5C): biochemical pActivity 7.19; cellular pActivity 7.26

Compound: KDM5A-IN-1
